GO term: tRNA-guanosine(34) queuine transglycosylase activity
Species: Dictyostelium discoideum
Database: Gene Ontology annotations
Description: Catalysis of the reaction: guanosine34 in tRNA + queuine = guanine + queuosine34 in tRNA.
Identifier: GO:0008479
Synonyms: eTGT; queuine tRNA-ribosyltransferase; queuine(34) transfer ribonucleate ribosyltransferase; tRNA-guanosine(34) queuine transglycosylase
Parent terms: is a pentosyltransferase activity; is a catalytic activity, acting on a tRNA
Aspect: molecular function
Evidence codes: IBA biological aspect of ancestor; IEA electronic annotation

Genes annotated directly (3):
- DDB_G0275613 (hypothetical protein): enables, IEA
- DDB_G0274745 (hypothetical protein): enables, IEA
- qtrt1 (queuine tRNA-ribosyltransferase): enables, IEA; IBA
